# Gut, Embryos

Organism: Mus musculus
Source: singleCellBase
Tissue: Embryos

Markers, PMID 30787436 (1):
Apela

Papers: A single-cell molecular map of Mouse gastrulation and early organogenesis
